Organism: Homo sapiens
Source: GenCC gene-disease validity submissions

Genes (1):
- FBLN1 (fibulin 1): limited (unknown, Labcorp Genetics (formerly Invitae)) PMID:11564885 PMID:11836357; limited (autosomal recessive, G2P); limited (autosomal dominant, PanelApp Australia) PMID:11836357 PMID:24084572; limited (autosomal recessive, PanelApp Australia) PMID:11836357 PMID:24084572; 1 more

Disease: synpolydactyly type 2
Identifier: MONDO:0011984
